Organism: Homo sapiens
Source: Enrichr library DisGeNET
Set type: genes associated with a disease
Resource: https://www.disgenet.org

Genes (11):
SACM1L CD19 FCAR HLA-A HLA-DRB1 HLA-DPB1 CIC MIRLET7B IGHA1 ACE MIR148B

Gene set: Primary immunoglobulin A nephropathy (disorder)
